Compounds and their targets, Probes & Drugs
Organism: Homo sapiens
Each line gives the genes, then the name.

BOTA (biochemical pActivity 5.85) -> PD226340
BOTA (biochemical pActivity 6.05) -> BoNT-IN-1
BOTA (covalent) -> m-Xyloquinone
BOTA (covalent) -> PD138948
BOTA (covalent) -> PD138949
BOTA (covalent) -> PD138951
BOTA (covalent) -> PD138952
BOTA (covalent) -> PD138954
BOTA (covalent) -> PD138956
BOTA (covalent) -> PD138957
BOTA (covalent) -> PD138958
BOTA (covalent) -> PD138959
BOTA (covalent) -> PD138960
BOTA (covalent) -> PD138961
BOTA (covalent) -> PD138965
BOTA (covalent) -> Toluquinone
BOTA (covalent) -> PD139933
BOTA (covalent; biochemical pActivity 4.2) -> PD139932
BOTA (covalent; biochemical pActivity 4.39) -> PD139935
BOTA (covalent; biochemical pActivity 5.03) -> PD138955
BOTA (covalent; biochemical pActivity 5.64) -> PD138950
BOTA (covalent; biochemical pActivity 6.1) -> PD139934
BOTA (covalent; biochemical pActivity 6.39) -> CINNAMIC ACID HYDROXAMATE
BOTA (inhibitor; covalent) -> PD193289
BOTA (inhibitor; covalent; biochemical pActivity 4.06) -> PD193288
BOTA (inhibitor; covalent; biochemical pActivity 4.39) -> PD193294
BPTF (biochemical pActivity 5.55; cellular pActivity 5.55); TESK1 (inhibitor; biochemical pActivity 5.88) -> GSK1379725A
BPTF (cellular pActivity 5.86) -> DC-BPi-03
BPTF (cellular pActivity 6.44) -> PD215282
BPTF (cellular pActivity 6.57); BRD9 (cellular pActivity 6.0); CECR2 (cellular pActivity 7.48) -> PD215672
BPTF (cellular pActivity 6.92) -> DC-BPi-11 (hydrochloride)
BPTF (inhibitor; biochemical pActivity 6.88; cellular pActivity 7.24) -> BI-7190
BRAF (binding agent; biochemical pActivity 9.43; cellular pActivity 9.3); RAF1 (binding agent; biochemical pActivity 8.52) -> XP-102
BRAF (biochemical pActivity 10.52); MAPK1 (cellular pActivity 8.05); MAPK3 (cellular pActivity 8.05) -> PD004334
BRAF (biochemical pActivity 4.75) -> PD180025
BRAF (biochemical pActivity 4.93); IKBKB (biochemical pActivity 5.11) -> WAY-320043
BRAF (biochemical pActivity 4.96) -> WAY-310819
BRAF (biochemical pActivity 5.1; cellular pActivity 4.92) -> PD180068
BRAF (biochemical pActivity 5.51) -> PD128133
BRAF (biochemical pActivity 5.75); ATR (biochemical pActivity 7.89) -> SKLB-197
